# centralspindlin complex

Organism: Macaca mulatta
Source: Gene Ontology annotations
Aspect: cellular component
Evidence codes: IBA biological aspect of ancestor; IEA electronic annotation

A heterotetrameric protein complex playing a key role in the formation of the central spindle in mitosis. Made up of two molecules each of a mitotic kinesin (ZEN-4 in Caenorhabditis elegans or MKLP1 in mammals) and of two molecules each of a GTPase activating protein (GAP) factor (CYK-4 in Caenorhabditis elegans or MgcRacGAP in mammals).

Genes annotated directly (2):
- ECT2 (epithelial cell transforming 2): part of, IEA
- RACGAP1 (Rac GTPase activating protein 1): part of, IBA; IEA

Identifier: GO:0097149
Parent terms: is a intracellular protein-containing complex; part of mitotic spindle
